Disease: 15q24 microdeletion syndrome
Species: Homo sapiens
Database: Orphanet rare diseases and associated genes
Description: 15q24 microdeletion syndrome is a rare chromosomal anomaly characterized cytogenetically by a 1.7-6.1 Mb deletion in chromosome 15q24 and clinically by pre- and post-natal growth retardation, intellectual disability, distinct facial features, and genital, skeletal, and digital anomalies.
Identifier: ORPHA:94065
Parent terms: is a Partial deletion of the long arm of chromosome 15 syndrome; is a Witteveen-Kolk syndrome

Associated genes (1):
- SIN3A (SIN3 transcription regulator family member A): role in the phenotype, PMID:27399968
